PMC3213160__F3
Homo sapiens, Harmonizome dataset PFOCR Pathway Figure Associations 2024

Capture of MicroRNA-Bound mRNAs Identifies the Tumor Suppressor miR-34a as a Regulator of Growth Factor Signaling (Pathway Figure Optical Character Recognition, )

Study: PMC3213160
Link: https://pfocr.wikipathways.org/figures/PMC3213160__F3.html
Set type: pathway
Association: protein-pathway associations extracted from figures in published literature
Measurement: association by literature curation

Genes (7):
- IL7 (interleukin 7)
- ATM (ATM serine/threonine kinase)
- BCR (BCR activator of RhoGEF and GTPase)
- EGFR (epidermal growth factor receptor)
- IL5 (interleukin 5)
- IL3 (interleukin 3)
- EPO (erythropoietin)
